GO term: receptor catabolic process
Species: Danio rerio
Database: Gene Ontology annotations
Description: The chemical reactions and pathways resulting in the breakdown of a receptor molecule, a macromolecule that undergoes combination with a hormone, neurotransmitter, drug or intracellular messenger to initiate a change in cell function.
Identifier: GO:0032801
Synonyms: receptor breakdown; receptor catabolism; receptor degradation
Parent terms: is a macromolecule catabolic process; is a receptor metabolic process
Child terms with annotated genes: Wnt receptor catabolic process (2)
Aspect: biological process
Evidence codes: IBA biological aspect of ancestor

Genes annotated directly (1):
- mvb12a (multivesicular body subunit 12A): involved in, IBA

Further genes annotated to more specific terms (2):
rnf43, znrf3
